# Gallbladder, Agenesis Of

Organism: Homo sapiens
Source: DisGeNET, all sources
Class: Congenital Abnormality

Score 0.1 to 0.3 (5):
- FOXF1 (forkhead box F1)
- SON (SON DNA and RNA binding protein)
- SPECC1L (sperm antigen with calponin homology and coiled-coil domains 1 like)
- INTU (inturned planar cell polarity protein)
- RFX6 (regulatory factor X6)

Score below 0.1, mostly text-mined (2):
GATA6, GLI3

UMLS: C0266251
